Organism: Homo sapiens
Source: Comparative Toxicogenomics Database

Marker or mechanism genes (43):
- AHR (aryl hydrocarbon receptor): PMID 34801851
- ALK (ALK receptor tyrosine kinase): PMID 22277784
- AR (androgen receptor): PMID 11742035
- ASXL1 (ASXL transcriptional regulator 1): PMID 26285909
- CHST14 (carbohydrate sulfotransferase 14): PMID 27415467
- CLDN4 (claudin 4): PMID 19142967
- CREB3L4 (cAMP responsive element binding protein 3 like 4): PMID 27415467
- CXCL9 (C-X-C motif chemokine ligand 9): PMID 18925433
- DNMT3A (DNA methyltransferase 3 alpha): PMID 26285909
- EGFR (epidermal growth factor receptor): PMID 21786012, 22277784
- EHD1 (EH domain containing 1): PMID 35616188
- ERBB2 (erb-b2 receptor tyrosine kinase 2): PMID 16984552
- ESR1 (estrogen receptor 1): PMID 20556506
- GNAI2 (G protein subunit alpha i2): PMID 18925433
- H2AX (H2A.X variant histone): PMID 18925433
- HOTAIR (HOX transcript antisense RNA): PMID 21327457
- HOXA9 (homeobox A9): PMID 26332997
- IDH1 (isocitrate dehydrogenase (NADP(+)) 1): PMID 26285909
- IDH2 (isocitrate dehydrogenase (NADP(+)) 2): PMID 26285909
- IDO1 (indoleamine 2,3-dioxygenase 1): PMID 18925433
- ISL1 (ISL LIM homeobox 1): PMID 26332997
- ITSN2 (intersectin 2): PMID 18925433
- KIT (KIT proto-oncogene, receptor tyrosine kinase): PMID 22277784
- KLK3 (kallikrein related peptidase 3): PMID 16984552
- LIMD2 (LIM domain containing 2): PMID 18925433
- LTBP4 (latent transforming growth factor beta binding protein 4): PMID 27270107
- MIR146B (microRNA 146b): PMID 21789255
- NBN (nibrin): PMID 25415046
- PAQR4 (progestin and adipoQ receptor family member 4): PMID 27415467
- PITX3 (paired like homeodomain 3): PMID 27415467
- PLAU (plasminogen activator, urokinase): PMID 16430655
- PTGS2 (prostaglandin-endoperoxide synthase 2): PMID 14566678
- SOX2 (SRY-box transcription factor 2): PMID 27415467
- TET2 (tet methylcytosine dioxygenase 2): PMID 26285909
- TFF3 (trefoil factor 3): PMID 34801851
- TLK1 (tousled like kinase 1): PMID 17481512
- TPD52 (tumor protein D52): PMID 27415467
- TYMS (thymidylate synthetase): PMID 18192902
- VCL (vinculin): PMID 34801851
- VEGFA (vascular endothelial growth factor A): PMID 20158913
- WNT10B (Wnt family member 10B): PMID 27415467
- YBX1 (Y-box binding protein 1): PMID 15703814
- YWHAZ (tyrosine 3-monooxygenase/tryptophan 5-monooxygenase activation protein zeta): PMID 16849584

Disease: Neoplasm Recurrence, Local
Identifier: MESH:D009364
